Gene set: nucleolus (GO:0005730)
Species: Caenorhabditis elegans
Database: WormEnrichr library GO Cellular Component AutoRIF
Set type: genes linked to the term through PubMed papers that mention both

Genes (40):
- ani-2 (Anillin-like protein 2)
- C27D9.1 (F-box domain-containing protein)
- ced-13 (uncharacterized protein)
- cep-1 (Transcription factor cep-1)
- cmk-1 (Calcium/calmodulin-dependent protein kinase type 1)
- crt-1 (Calreticulin)
- dao-5 (Nucleolar protein dao-5)
- dpy-1 (VWFA domain-containing protein)
- egl-1 (Programmed cell death activator egl-1)
- F15E6.3 (Glycine-rich cell wall structural protein)
- F46C5.9 (WD_REPEATS_REGION domain-containing protein)
- fasn-1 (Fatty acid synthase)
- ftt-2 (14-3-3 domain-containing protein;14-3-3-like protein 2)
- haf-6 (ABC transporter ATP-binding protein;Mitochondrial potassium channel ATP-binding subunit)
- him-10 (Kinetochore protein Nuf2 homolog)
- iars-1 (Isoleucine--tRNA ligase, cytoplasmic)
- ima-3 (Importin subunit alpha-3)
- kin-10 (Casein kinase II subunit beta)
- kin-3 (Casein kinase II subunit alpha)
- let-756 (Protein let-756)
- lin-35 (Retinoblastoma-like protein homolog lin-35)
- lin-37 (uncharacterized protein)
- mes-1 (Protein mes-1)
- mtcu-1 (TrmE-type G domain-containing protein)
- mtcu-2 (Protein MTO1 homolog, mitochondrial)
- mttu-1 (putative mitochondrial tRNA-specific 2-thiouridylase 1)
- ncl-1 (B box-type domain-containing protein;B-box type zinc finger protein ncl-1;RING-type E3 ubiquitin transferase)
- nog-1 (Nucleolar GTP-binding protein 1)
- nrde-3 (Nuclear RNAi defective-3 protein)
- pal-1 (Homeobox protein pal-1)
- par-5 (14-3-3 domain-containing protein;14-3-3-like protein 1)
- pha-4 (Defective pharyngeal development protein 4)
- pod-2 (acetyl-CoA carboxylase;biotin carboxylase)
- pro-2 (Nucleolar complex protein 2 homolog)
- rbpl-1 (E3 ubiquitin-protein ligase RBBP6)
- rps-16 (Small ribosomal subunit protein uS9)
- rsd-2 (AF-9 ANC1 homology domain-containing protein;RSD-2 domain-containing protein)
- rsd-6 (Tudor domain-containing protein)
- rsks-1 (Ribosomal protein S6 kinase beta)
- skn-1 (BZIP domain-containing protein;Protein skinhead-1)
